# positive regulation of smooth muscle contraction

Organism: Bos taurus
Source: Gene Ontology annotations
Aspect: biological process
Evidence codes: IBA biological aspect of ancestor; IEA electronic annotation; ISS sequence or structural similarity

Any process that activates or increases the frequency, rate or extent of smooth muscle contraction.

Genes annotated directly (4):
- EDN2 (endothelin 2): involved in, IBA
- F2R (coagulation factor II thrombin receptor): involved in, ISS
- PROK2 (prokineticin 2): involved in, ISS
- EDN1 (endothelin 1): involved in, IBA

Genes annotated directly: involved in, IEA (4):
MYOCD, SRF, ADRA1A, CHRM3

Further genes annotated to more specific terms (5):
MYLK, GPER1, OXT, OXTR, SPX

Identifier: GO:0045987
Synonyms: up regulation of smooth muscle contraction; up-regulation of smooth muscle contraction; upregulation of smooth muscle contraction
Parent terms: is a regulation of smooth muscle contraction; is a positive regulation of muscle contraction
Regulates: positively regulates smooth muscle contraction
Child terms with annotated genes: positive regulation of uterine smooth muscle contraction (3); positive regulation of gastro-intestinal system smooth muscle contraction (1); positive regulation of vascular associated smooth muscle contraction (1)
